GO term: gamma-glutamylaminecyclotransferase activity
Species: Rattus norvegicus
Database: Gene Ontology annotations
Description: Catalysis of the reaction: epsilon-(L-gamma-glutamyl)-L-lysine = L-lysine + 5-oxo-L-proline.
Identifier: GO:0061929
Parent terms: is a amidine-lyase activity
Aspect: molecular function
Evidence codes: IEA electronic annotation; ISO sequence orthology; ISS sequence or structural similarity

Genes annotated directly (1):
- Ggact (gamma-glutamylamine cyclotransferase): enables, IEA; ISS; ISO
